Organism: Mus musculus
Source: miEAA, TransmiR Transcription factors precursor

microRNAs (695):
mmu-let-7e, mmu-let-7f-2, mmu-let-7g, mmu-let-7i, mmu-mir-101a, mmu-mir-101b, mmu-mir-101c, mmu-mir-103-1, mmu-mir-103-2, mmu-mir-106a, mmu-mir-106b, mmu-mir-107, mmu-mir-10b, mmu-mir-1190, mmu-mir-1191a, mmu-mir-1191b, mmu-mir-1192, mmu-mir-1197, mmu-mir-1199, mmu-mir-12179, mmu-mir-12180, mmu-mir-12181, mmu-mir-12185, mmu-mir-12186, mmu-mir-12188,
mmu-mir-12191, mmu-mir-12192, mmu-mir-12193, mmu-mir-12194, mmu-mir-12197, mmu-mir-12200, mmu-mir-12201, mmu-mir-12202, mmu-mir-12203, mmu-mir-12205, mmu-mir-1224, mmu-mir-1231, mmu-mir-124-1, mmu-mir-124-2, mmu-mir-124-3, mmu-mir-1247, mmu-mir-1249, mmu-mir-125a, mmu-mir-126a, mmu-mir-1271, mmu-mir-128-1, mmu-mir-128-2, mmu-mir-129-2, mmu-mir-1291, mmu-mir-129b,
mmu-mir-1306, mmu-mir-130a, mmu-mir-132, mmu-mir-133a-2, mmu-mir-135a-2, mmu-mir-135b, mmu-mir-137, mmu-mir-139, mmu-mir-140, mmu-mir-148a, mmu-mir-148b, mmu-mir-149, mmu-mir-151, mmu-mir-152, mmu-mir-153, mmu-mir-15a, mmu-mir-15b, mmu-mir-16-1, mmu-mir-16-2, mmu-mir-1668, mmu-mir-17, mmu-mir-182, mmu-mir-183, mmu-mir-1843a, mmu-mir-1843b,
mmu-mir-185, mmu-mir-186, mmu-mir-187, mmu-mir-188, mmu-mir-1892, mmu-mir-1893, mmu-mir-1894, mmu-mir-1895, mmu-mir-1898, mmu-mir-18a, mmu-mir-18b, mmu-mir-1900, mmu-mir-1903, mmu-mir-1904, mmu-mir-1907, mmu-mir-191, mmu-mir-1927, mmu-mir-1929, mmu-mir-1930, mmu-mir-1931, mmu-mir-1932, mmu-mir-1933, mmu-mir-1934, mmu-mir-1936, mmu-mir-1938,
mmu-mir-193a, mmu-mir-193b, mmu-mir-1942, mmu-mir-1943, mmu-mir-1946b, mmu-mir-1947, mmu-mir-1948, mmu-mir-1949, mmu-mir-1950, mmu-mir-1953, mmu-mir-1954, mmu-mir-1955, mmu-mir-1958, mmu-mir-1960, mmu-mir-1962, mmu-mir-1966, mmu-mir-1967, mmu-mir-1968, mmu-mir-196b, mmu-mir-1970b, mmu-mir-1970c, mmu-mir-1981, mmu-mir-1982, mmu-mir-199a-2, mmu-mir-19a,
mmu-mir-19b-1, mmu-mir-19b-2, mmu-mir-1a-1, mmu-mir-1b, mmu-mir-203, mmu-mir-203b, mmu-mir-204, mmu-mir-207, mmu-mir-20a, mmu-mir-20b, mmu-mir-210, mmu-mir-211, mmu-mir-212, mmu-mir-2137, mmu-mir-214, mmu-mir-218-1, mmu-mir-218-2, mmu-mir-219a-1, mmu-mir-219a-2, mmu-mir-219b, mmu-mir-219c, mmu-mir-21b, mmu-mir-22, mmu-mir-23b, mmu-mir-24-1,
mmu-mir-25, mmu-mir-26a-1, mmu-mir-26b, mmu-mir-27b, mmu-mir-2861, mmu-mir-28a, mmu-mir-28b, mmu-mir-297a-2, mmu-mir-297a-3, mmu-mir-297a-4, mmu-mir-297b, mmu-mir-297c, mmu-mir-299a, mmu-mir-29b-2, mmu-mir-29c, mmu-mir-301a, mmu-mir-3057, mmu-mir-3058, mmu-mir-3060, mmu-mir-3062, mmu-mir-3063, mmu-mir-3064, mmu-mir-3065, mmu-mir-3067, mmu-mir-3068,
mmu-mir-3069, mmu-mir-3075, mmu-mir-3076, mmu-mir-3077, mmu-mir-3078, mmu-mir-3079, mmu-mir-3080, mmu-mir-3081, mmu-mir-3082, mmu-mir-3083, mmu-mir-3083b, mmu-mir-3084-2, mmu-mir-3086, mmu-mir-3087, mmu-mir-3089, mmu-mir-3091, mmu-mir-3092, mmu-mir-3093, mmu-mir-3094, mmu-mir-3095, mmu-mir-3097, mmu-mir-3098, mmu-mir-3099, mmu-mir-30c-1, mmu-mir-30e,
mmu-mir-3101, mmu-mir-3103, mmu-mir-3104, mmu-mir-3106, mmu-mir-3108, mmu-mir-3109, mmu-mir-3112, mmu-mir-3113, mmu-mir-32, mmu-mir-320, mmu-mir-322, mmu-mir-323, mmu-mir-326, mmu-mir-329, mmu-mir-33, mmu-mir-330, mmu-mir-331, mmu-mir-335, mmu-mir-338, mmu-mir-339, mmu-mir-340, mmu-mir-342, mmu-mir-343, mmu-mir-344d-3, mmu-mir-345,
mmu-mir-346, mmu-mir-3471-1, mmu-mir-3473a, mmu-mir-3473b, mmu-mir-3473c, mmu-mir-3473d, mmu-mir-3473e, mmu-mir-3473f, mmu-mir-3473g, mmu-mir-3474, mmu-mir-34b, mmu-mir-34c, mmu-mir-351, mmu-mir-3535, mmu-mir-3547, mmu-mir-3569, mmu-mir-3572, mmu-mir-3618, mmu-mir-362, mmu-mir-363, mmu-mir-375, mmu-mir-378a, mmu-mir-378b, mmu-mir-379, mmu-mir-380,
mmu-mir-3960, mmu-mir-3963, mmu-mir-3969, mmu-mir-3971, mmu-mir-411, mmu-mir-425, mmu-mir-449a, mmu-mir-449b, mmu-mir-449c, mmu-mir-455, mmu-mir-466a, mmu-mir-466b-1, mmu-mir-466b-2, mmu-mir-466b-3, mmu-mir-466b-4, mmu-mir-466b-5, mmu-mir-466b-6, mmu-mir-466b-7, mmu-mir-466b-8, mmu-mir-466c-1, mmu-mir-466c-2, mmu-mir-466c-3, mmu-mir-466d, mmu-mir-466e, mmu-mir-466f-1,
mmu-mir-466f-2, mmu-mir-466f-3, mmu-mir-466g, mmu-mir-466h, mmu-mir-466l, mmu-mir-466m, mmu-mir-466n, mmu-mir-466o, mmu-mir-466p, mmu-mir-466q, mmu-mir-467a-1, mmu-mir-467a-10, mmu-mir-467a-2, mmu-mir-467a-3, mmu-mir-467a-4, mmu-mir-467a-5, mmu-mir-467a-6, mmu-mir-467a-7, mmu-mir-467a-8, mmu-mir-467a-9, mmu-mir-467b, mmu-mir-467c, mmu-mir-467d, mmu-mir-467e, mmu-mir-483,
mmu-mir-486a, mmu-mir-486b, mmu-mir-488, mmu-mir-489, mmu-mir-491, mmu-mir-497b, mmu-mir-500, mmu-mir-501, mmu-mir-503, mmu-mir-504, mmu-mir-5046, mmu-mir-505, mmu-mir-5100, mmu-mir-5101, mmu-mir-5104b, mmu-mir-511, mmu-mir-5112, mmu-mir-5113, mmu-mir-5116, mmu-mir-5121, mmu-mir-5122, mmu-mir-5123, mmu-mir-5125, mmu-mir-5126, mmu-mir-5129,
mmu-mir-5130, mmu-mir-5131, mmu-mir-5132, mmu-mir-5133, mmu-mir-5134, mmu-mir-5135, mmu-mir-5136, mmu-mir-532, mmu-mir-551b, mmu-mir-5615-1, mmu-mir-5615-2, mmu-mir-5616, mmu-mir-5617, mmu-mir-5618, mmu-mir-5619, mmu-mir-5620, mmu-mir-5621, mmu-mir-5623, mmu-mir-5624, mmu-mir-5627, mmu-mir-5709, mmu-mir-5710, mmu-mir-574, mmu-mir-592, mmu-mir-598,
mmu-mir-615, mmu-mir-6236, mmu-mir-6241, mmu-mir-6339, mmu-mir-6345, mmu-mir-6352, mmu-mir-6353, mmu-mir-6359, mmu-mir-6369, mmu-mir-6371, mmu-mir-6374, mmu-mir-6376, mmu-mir-6384, mmu-mir-6387, mmu-mir-6391, mmu-mir-6392, mmu-mir-6394, mmu-mir-6399, mmu-mir-6400, mmu-mir-6402, mmu-mir-6403, mmu-mir-6405, mmu-mir-6407, mmu-mir-6408, mmu-mir-6409,
mmu-mir-6418, mmu-mir-6420, mmu-mir-6516, mmu-mir-652, mmu-mir-653, mmu-mir-6538, mmu-mir-6539, mmu-mir-6540, mmu-mir-6541, mmu-mir-6546, mmu-mir-664, mmu-mir-669a-1, mmu-mir-669a-10, mmu-mir-669a-11, mmu-mir-669a-12, mmu-mir-669a-2, mmu-mir-669a-3, mmu-mir-669a-4, mmu-mir-669a-5, mmu-mir-669a-6, mmu-mir-669a-7, mmu-mir-669a-8, mmu-mir-669a-9, mmu-mir-669b, mmu-mir-669c,
mmu-mir-669d, mmu-mir-669d-2, mmu-mir-669e, mmu-mir-669f, mmu-mir-669g, mmu-mir-669h, mmu-mir-669i, mmu-mir-669j, mmu-mir-669k, mmu-mir-669l, mmu-mir-669m-1, mmu-mir-669m-2, mmu-mir-669o, mmu-mir-669p-1, mmu-mir-669p-2, mmu-mir-675, mmu-mir-676, mmu-mir-6769b, mmu-mir-677, mmu-mir-678, mmu-mir-681, mmu-mir-686, mmu-mir-687, mmu-mir-688, mmu-mir-6896,
mmu-mir-6897, mmu-mir-6898, mmu-mir-6899, mmu-mir-6900, mmu-mir-6901, mmu-mir-6902, mmu-mir-6903, mmu-mir-6904, mmu-mir-6906, mmu-mir-6907, mmu-mir-6908, mmu-mir-6909, mmu-mir-6910, mmu-mir-6911, mmu-mir-6912, mmu-mir-6914, mmu-mir-6915, mmu-mir-6916, mmu-mir-6917, mmu-mir-6919, mmu-mir-692-2, mmu-mir-6920, mmu-mir-6921, mmu-mir-6922, mmu-mir-6925,
mmu-mir-6926, mmu-mir-6927, mmu-mir-6928, mmu-mir-6929, mmu-mir-693, mmu-mir-6930, mmu-mir-6931, mmu-mir-6932, mmu-mir-6933, mmu-mir-6934, mmu-mir-6935, mmu-mir-6936, mmu-mir-6937, mmu-mir-6938, mmu-mir-6939, mmu-mir-694, mmu-mir-6940, mmu-mir-6942, mmu-mir-6943, mmu-mir-6944, mmu-mir-6945, mmu-mir-6947, mmu-mir-6948, mmu-mir-6950, mmu-mir-6951,
mmu-mir-6952, mmu-mir-6953, mmu-mir-6954, mmu-mir-6955, mmu-mir-6956, mmu-mir-6957, mmu-mir-6958, mmu-mir-6959, mmu-mir-6962, mmu-mir-6963, mmu-mir-6964, mmu-mir-6965, mmu-mir-6967-1, mmu-mir-6967-2, mmu-mir-6968, mmu-mir-6970, mmu-mir-6971, mmu-mir-6973b, mmu-mir-6974, mmu-mir-6975, mmu-mir-6976, mmu-mir-6977, mmu-mir-6979, mmu-mir-6980, mmu-mir-6981,
mmu-mir-6984, mmu-mir-6985, mmu-mir-6986, mmu-mir-6987, mmu-mir-6988, mmu-mir-6989, mmu-mir-6990, mmu-mir-6991, mmu-mir-6993, mmu-mir-6994, mmu-mir-6995, mmu-mir-6996, mmu-mir-6997, mmu-mir-6998, mmu-mir-6999, mmu-mir-700, mmu-mir-7000, mmu-mir-7001, mmu-mir-7003, mmu-mir-7004, mmu-mir-7005, mmu-mir-7006, mmu-mir-7008, mmu-mir-701, mmu-mir-7011,
mmu-mir-7012, mmu-mir-7013, mmu-mir-7015, mmu-mir-7016, mmu-mir-7017, mmu-mir-7018, mmu-mir-7019, mmu-mir-702, mmu-mir-7020, mmu-mir-7021, mmu-mir-7022, mmu-mir-7023, mmu-mir-7024, mmu-mir-7025, mmu-mir-7026, mmu-mir-7027, mmu-mir-7028, mmu-mir-7029, mmu-mir-7030, mmu-mir-7031, mmu-mir-7032, mmu-mir-7033, mmu-mir-7034, mmu-mir-7035, mmu-mir-7036a,
mmu-mir-7036b, mmu-mir-7037, mmu-mir-7038, mmu-mir-7039, mmu-mir-704, mmu-mir-7040, mmu-mir-7041, mmu-mir-7042, mmu-mir-7044, mmu-mir-7045, mmu-mir-7047, mmu-mir-7048, mmu-mir-7049, mmu-mir-705, mmu-mir-7052, mmu-mir-7053, mmu-mir-7054, mmu-mir-7055, mmu-mir-7056, mmu-mir-7057, mmu-mir-706, mmu-mir-7060, mmu-mir-7061, mmu-mir-7063, mmu-mir-7065,
mmu-mir-7067, mmu-mir-7068, mmu-mir-7069, mmu-mir-707, mmu-mir-7070, mmu-mir-7071, mmu-mir-7072, mmu-mir-7073, mmu-mir-7074, mmu-mir-7075, mmu-mir-7077, mmu-mir-7078, mmu-mir-7079, mmu-mir-708, mmu-mir-7080, mmu-mir-7081, mmu-mir-7082, mmu-mir-7083, mmu-mir-7084, mmu-mir-7085, mmu-mir-7087, mmu-mir-7088, mmu-mir-7089, mmu-mir-709, mmu-mir-7090,
mmu-mir-7092, mmu-mir-7115, mmu-mir-7116, mmu-mir-7117, mmu-mir-7118, mmu-mir-7119, mmu-mir-717, mmu-mir-718, mmu-mir-719, mmu-mir-721, mmu-mir-7212, mmu-mir-7213, mmu-mir-7219, mmu-mir-7225, mmu-mir-7226, mmu-mir-7227, mmu-mir-7231, mmu-mir-7235, mmu-mir-7236, mmu-mir-7237, mmu-mir-7239, mmu-mir-7240, mmu-mir-7243, mmu-mir-744, mmu-mir-7578,
mmu-mir-758, mmu-mir-760, mmu-mir-761, mmu-mir-762, mmu-mir-7647, mmu-mir-7648, mmu-mir-7650, mmu-mir-7653, mmu-mir-7654, mmu-mir-7655, mmu-mir-7657, mmu-mir-7658, mmu-mir-7659, mmu-mir-7660, mmu-mir-7662, mmu-mir-7663, mmu-mir-7664, mmu-mir-7665, mmu-mir-7666, mmu-mir-7667, mmu-mir-7668, mmu-mir-7669, mmu-mir-7670, mmu-mir-7672, mmu-mir-7674,
mmu-mir-7675, mmu-mir-7677, mmu-mir-7682, mmu-mir-7687, mmu-mir-7688, mmu-mir-7a-1, mmu-mir-804, mmu-mir-8090, mmu-mir-8092, mmu-mir-8093, mmu-mir-8094, mmu-mir-8095, mmu-mir-8097, mmu-mir-8098, mmu-mir-8100, mmu-mir-8101, mmu-mir-8102, mmu-mir-8104, mmu-mir-8105, mmu-mir-8106, mmu-mir-8107, mmu-mir-8108, mmu-mir-8109, mmu-mir-8111, mmu-mir-8112,
mmu-mir-8114, mmu-mir-8116, mmu-mir-8118, mmu-mir-8120, mmu-mir-873a, mmu-mir-876, mmu-mir-877, mmu-mir-879, mmu-mir-9-1, mmu-mir-9-2, mmu-mir-9-3, mmu-mir-92a-1, mmu-mir-92a-2, mmu-mir-93, mmu-mir-96, mmu-mir-9718, mmu-mir-9768, mmu-mir-98, mmu-mir-99b, mmu-mir-9b-3

microRNA set: Btaf1
